DEAF1 (DEAF1 transcription factor)
Homo sapiens, ChEA3 tissue library, fibroblast

Content: genes co-expressed with the factor in samples of this tissue

Co-expressed genes (300):
KLHDC3 NSMF LRP3 FKBP8 SBF1 MAZ PKN1 SCAP APBB1 ZFTRAF1 CDK16 DIPK1B PPP2R1A ATP6V0E2 BSG PIK3R2 VPS51 TMEM129 MIB2 IRF2BP1 CCDC106 STRN4 SLC22A17 ATF4 RPS2
ABHD8 LONP1 TMUB1 SLAIN1 AKAP8L PSAP RNF187 ARF5 HDAC5 EEF2 NFKBIL1 ARAP1 TMEM250 ACO2 CKB TMEM259 RNF40 NBL1 KDM5C HAPLN2 DUSP15 DHX30 FLYWCH1 GOLGA2P7 WBP2
ATP6AP1 ADGRB2 ZNF768 ZER1 KIFC2 BTBD2 TOM1 GTPBP1 USF2 DGCR2 ST6GALNAC6 CDC34 PYGO2 MOAP1 PODXL2 ABHD17A ZBTB22 ATP13A2 RPL18 GUK1 KCNJ4 PPP6R2 CYFIP2 EFNA3 FBXW5
MCRIP1 GET3 WDR6 FBXL19 REPIN1 WRNIP1 PGAP6 PITPNM1 EVI5L RAC3 FAM171A2 BRSK1 SLC25A23 ALKBH5 MACROD1 NR2F6 CDIPT SEPTIN5 GDI1 HMX1 MAP3K10 SLC23A2 RABL6 MAPK8IP1 FASTK
SMG5 ENHO USP19 IPO13 RALGDS PRCC ZNF703 SNN SH3GLB2 SREBF2 BCR SCAMP5 MAF1 SMIM45 MEGF8 SUPT5H PDXP PWWP2B GIT1 BBC3 STUB1 BBLN ADCK2 ZNF358 IP6K1
RNF220 TBC1D10B PRRT4 STK11 VPS26B ASCL5 ZNF777 BRINP1 SHISA8 AGAP3 THRA ADGRL1 PKD1 ZNF205 KBTBD11 BRSK2 DTX3 SLC4A2 UBA1 CLCN7 ZNF512B DPP7 MTA1 NELFB PNMA6A
HR EEF1G ZNF282 RPL29 POLRMT EGLN2 PPP2R5B CRY2 PLEKHH3 DCLK1 GRAMD4 EIF4H PTPRU ISYNA1 AAMP IGFBP2 AP3D1 ESRRA TAB1 ZBTB7B USP20 ZSWIM8 TBKBP1 TLE1 ABCA3
CSNK1G2 ISOC2 APH1A TRIR CA11 PPP1R16A NCDN UBXN6 UBTD1 DVL1 LMTK3 GTF3C1 RHOXF1P3 SGTA CORO1B HOXB9 SESN2 POU4F1 SHARPIN CALM3 HLA-A SLC33A2 STARD3 CTSF SDF4
ANKRD9 GPR27 PELI3 ATG4B WBP1 SMG6 E2F6P4 PRRC2B BARHL2 GPR137 IFT140 RRAGD OGDHL TCP10L ABR HSF1 CLEC4F UBC FAM234A LRRC4B ROGDI CBX6 EHMT2 CDX2 PNMA8A
KCTD17 SNRNP70 FAAP100 NAPA RELL2 CIRBP MTCH1 NEURL4 TRAF7 SLC25A6 PEBP1 WDTC1 ARL8A PSD PPP1R9B PTOV1 INSYN1 BIN1 ASB13 CPE SLC75A1 TAOK2 PEX5 TMEM183A SLC6A8
PRDM13 GPAA1 SSBP4 RAP1GAP RADX IGSF8 DUSP26 BAHD1 MAPRE3 TRPC4AP B4GAT1 FOXO4 ATPAF1 ULK3 ASPNAT TRABD ARVCF NOP53 RAB6B PIN1 RPS4X TMEM115 PPP1R26 RNH1 ANKRD13B
PDZRN3 ADD1 PEPD PDX1 YDJC UPF1 ZDHHC1 ITM2C TRAPPC9 EN2 AMOT POLDIP3 ZNF862 NR1H2 POR KCNAB2 HEY1 GRINA GRK2 PPFIA3 KIF1A NUCB1 DOCK3 GNL1 COPE
